# si4 attached+si4 spheres vs siCNTR attached +siCNTR spheres

Organism: Homo sapiens
Source: Enrichr library Enrichr Users Contributed Lists 2020
Set type: gene lists contributed by users
Resource: https://maayanlab.cloud/Enrichr

Genes (20):
PDK4, ID2, BTG2, ABAT, TAF15, MPRIP, HBA2, DPYD, HSPB1, JDP2, HBA1, GNAS, ATF3, SSBP2, SYNGR3, LMLN, RHOB, UAP1L1, MAFB, RPS6KA5
